abnormal spermatogenesis
Mus musculus, Mouse Genome Informatics, Mammalian Phenotype annotations of single-gene genotypes

incomplete maturation or aberrant formation of the male gametes

Identifier: MP:0001156
Synonyms: abnormal sperm development
Parent terms: is a abnormal gametogenesis
Child terms with annotated genes: arrest of spermatogenesis (252); abnormal spermiogenesis (248); abnormal spermatogonia proliferation (27); oligozoospermia (387); azoospermia (235); abnormal male meiosis (208); teratozoospermia (426); abnormal spermatocyte morphology (85); abnormal spermatid morphology (209); necrospermia (14)
Further genes annotated only to more specific terms: 643

Genes whose perturbation gives this phenotype (286):
- Styx: Styx<tm1Jedi>/Styx<tm1Jedi> PMID:11842224; Styx<tm1.1Jedi>/Styx<tm1.1Jedi> PMID:11842224
- Zpbp: Zpbp<tm1Zuk>/Zpbp<tm1Zuk> PMID:17664285
- Spo11: Spo11<tm1Rdco>/Spo11<tm1Rdco> PMID:11106738; Spo11<tm1Mjn>/Spo11<tm1Mjn> PMID:11106739
- Mcmdc2: Mcmdc2<tm3b(EUCOMM)Hmgu>/Mcmdc2<tm3b(EUCOMM)Hmgu> PMID:27760146
- Oca2: Oca2<p-6H>/Oca2<p-6H> PMID:9689098
- Adgrg2: Adgrg2<tm1Bend>/Y PMID:15367682
- Foxa3: Foxa3<tm1Khk>/Foxa3<tm1Khk> PMID:17488644
- Cyp19a1: Cyp19a1<tm1Esi>/Cyp19a1<tm1Esi> PMID:10393934; Cyp19a1<tm1Esi>/Cyp19a1<tm1Esi> PMID:11545296
- Chd5: Chd5<tm1.2Gmbr>/Chd5<tm1.2Gmbr> PMID:24252660
- Abcg5: Abcg5<trac>/Abcg5<trac> PMID:19846887
- Ccne2: Ccne2<tm1Pisc>/Ccne2<tm1Pisc> PMID:12941272
- Ddx25: Ddx25<tm1Mld>/Ddx25<tm1Mld> PMID:15096601
- Immp2l: Immp2l<Tg(Tyr)979Ove>/Immp2l<Tg(Tyr)979Ove> PMID:18094351
- H1f7: H1f7<tm1Yoni>/H1f7<tm1Yoni> PMID:16055721
- Zfp105: Zfp105<Gt(TEA059)Byg>/Zfp105<Gt(TEA059)Byg> PMID:20186958
- Dcun1d1: Dcun1d1<Gt(RRR261)Byg>/Dcun1d1<Gt(RRR261)Byg> PMID:30653527
- 4930590J08Rik: 4930590J08Rik<em1Qsh>/4930590J08Rik<em1Qsh> PMID:36331537
- Cbfa2t2: Cbfa2t2<em1Dare>/Cbfa2t2<em1Dare> PMID:27281218
- Mettl13: Mettl13<tm1Kmgen>/Mettl13<+> PMID:30178547
- Kcng4: Kcng4<tm1(KOMP)Vlcg>/Kcng4<tm1(KOMP)Vlcg> PMID:27677211
- Fanca: Fanca<tm1Wong>/Fanca<tm1Wong> PMID:12913077; Fanca<tm1Faw>/Fanca<tm1Faw> PMID:10915769
- Cry1 (cryptochrome circadian regulator 1): Cry1<em1Liga>/Cry1<em1Liga> PMID:29411926
- Wfdc15a (WAP four-disulfide core domain 15A): Wfdc15a<em1Ohbo>/Wfdc15a<em1Ohbo> PMID:39222051
- Kdm3a: Kdm3a<Gt(YHA186)Byg>/Kdm3a<Gt(YHA186)Byg> PMID:17943087; Kdm3a<tm1.1Yzha>/Kdm3a<tm1.1Yzha> PMID:19194461; Kdm3a<tm1Jxu>/Kdm3a<tm1Jxu> PMID:19910458
- Mtmr2: Mtmr2<tm1.1Abol>/Mtmr2<tm1.1Abol> PMID:15557122
- Cip2a: Cip2a<Gt(CD0252)Wtsi>/Cip2a<Gt(CD0252)Wtsi> PMID:22461891
- Hsd17b3: Hsd17b3<tm1.2Mpo>/Hsd17b3<tm1.2Mpo> PMID:32190925
- Esr1: Esr1<tm1Ksk>/Esr1<tm1Ksk> PMID:8895349
- Kpna6: Kpna6<Gt(AJ0609)Wtsi>/Kpna6<Gt(AJ0609)Wtsi> PMID:34473250; Kpna6<tm1Bdr>/Kpna6<tm1Bdr> PMID:34473250
- Cdk16: Cdk16<tm1.2Stge>/Cdk16<tm1.2Stge> PMID:22184064
- Gja1: Gja1<tm7(Gja2)Kwi>/Gja1<tm7(Gja2)Kwi> PMID:17408477
- Hoxa11: Hoxa11<tm1Ssp>/Hoxa11<tm1Ssp> PMID:7789268
- Taf4b: Taf4b<tm1Rtj>/Taf4b<tm1Rtj> PMID:15774719
- Gmnc: Gmnc<tm1.1Strc>/Gmnc<tm1.1Strc> PMID:26933123
- Cul4a: Cul4a<tm1.2Pra>/Cul4a<tm1.2Pra> PMID:21291880
- Ar: Ar<Tfm>/Y PMID:11090455; Ar<tm1.1Verh>/Y PMID:14745012; Ar<tm4(AR)Dmr>/Y PMID:16400023
- Rimklb: Rimklb<em1Matak>/Rimklb<em1Matak> PMID:33633267
- Insl3: Insl3<tm1Par>/Insl3<tm1Par> PMID:10391220; Insl3<tm1Imad>/Insl3<tm1Imad> PMID:10319319
- Trp53 (transformation related protein 53): Trp53<tm1Brd>/Trp53<tm8Xu> PMID:20818388
- t: t<AE5>/t<AE5> PMID:1003081
- Ghr: Ghr<tm1Jjk>/Ghr<tm1Jjk> PMID:12185100
- Nr0b1: Nr0b1<tm1.1Lja>/Y PMID:9843206
- Bmp8a: Bmp8a<tm1Blh>/Bmp8a<tm1Blh> PMID:9463357; Bmp8a<tm1Blh>/Bmp8a<+> PMID:9463357
- olt: olt/olt PMID:1399832
- Dmrtc2: Dmrtc2<tm1.2Zark>/Dmrtc2<tm1.2Zark> PMID:17447844
- Smpd3: Smpd3<tm1Wst>/Smpd3<tm1Wst> PMID:15764706
- Rbm46: Rbm46<em1Rpc>/Rbm46<em1Rpc> PMID:36129965
- Six5: Six5<tm1Rdd>/Six5<tm1Rdd> PMID:15163633
- Tssk6 (testis-specific serine kinase 6): Tssk6<tm1Grj>/Tssk6<tm1Grj> PMID:15870294
- Hsf2: Hsf2<tm1Miv>/Hsf2<tm1Miv> PMID:12748967; Hsf2<tm1Mmr>/Hsf2<tm1Mmr> PMID:12032072
- Brd4: Brd4<Gt(pGT1.8TM)ST132Nimr>/Brd4<+> PMID:11997514
- Cep63: Cep63<Gt(EUCE0251h11)Hmgu>/Cep63<Gt(EUCE0251h11)Hmgu> PMID:26158450
- Vrk1: Vrk1<Gt(RRR178)Byg>/Vrk1<Gt(RRR178)Byg> PMID:19696012
- Stx2: Stx2<tm1Dcru>/Stx2<tm1Dcru> PMID:16710473
- Rln1 (relaxin 1): Rln1<tm1Wint>/Rln1<tm1Wint> PMID:12861045
- B4galt1: B4galt1<tm1Shur>/B4galt1<tm1Shur> PMID:9013935
- Meig1: Meig1<tm1Shpi>/Meig1<tm1Shpi> PMID:20004656
- Spast: Spast<tm1a(KOMP)Wtsi>/Spast<tm1a(KOMP)Wtsi> PMID:36971361
- Cib1: Cib1<tm1Prse>/Cib1<tm1Prse> PMID:16982698
- Lgals3: Lgals3<tm1Ftl>/Lgals3<tm1Ftl> PMID:33507326
- Brdt: Brdt<tm1a(EUCOMM)Wtsi>/Brdt<tm1a(EUCOMM)Wtsi> PMID:26994494
- Cep128: Cep128<em1Fzh>/Cep128<em1Fzh> PMID:35296684; Cep128<em2Fzh>/Cep128<em2Fzh> PMID:35296684; Cep128<em3Fzh>/Cep128<em3Fzh> PMID:35296684
- Xkr8: Xkr8<tm1.2Osa>/Xkr8<tm1.2Osa> PMID:31712393
- Cep131: Cep131<Gt(CC0635)Wtsi>/Cep131<Gt(CC0635)Wtsi> PMID:24415959
- Sox30 (SRY (sex determining region Y)-box 30): Sox30<tm1a(KOMP)Wtsi>/Sox30<tm1a(KOMP)Wtsi> PMID:29247201
- Rad50: Rad50<tm4.1Jpt>/Rad50<+> PMID:24532689
- Baz1a: Baz1a<tm1.1Sky>/Baz1a<tm1.1Sky> PMID:24244200
- Cep78: Cep78<em1Xjg>/Cep78<em1Xjg> PMID:36756949
- Aqp8 (aquaporin 8): Aqp8<tm1Ask>/Aqp8<tm1Ask> PMID:15647389
- Pcyt1b: Pcyt1b<tm1Mkar>/Y PMID:15143167
- Zc3hc1 (zinc finger, C3HC type 1): Zc3hc1<tm1.2Jduy>/Zc3hc1<tm1.2Jduy> PMID:22696294
- Cdk5rap2: Cdk5rap2<an>/Cdk5rap2<an>
- Zdhhc19: Zdhhc19<em1Mngx>/Zdhhc19<em1Mngx> PMID:34897408
- Cfap53: Cfap53<em1Cya>/Cfap53<em1Cya> PMID:34124066
- Jund: Jund<tm1Mya>/Jund<tm1Mya> PMID:10654608
- Npepps: Npepps<goku>/Npepps<goku> PMID:11376114
- Hook1 (hook microtubule tethering protein 1): Hook1<azh>/Hook1<azh> PMID:12075009
- Cib4 (calcium and integrin binding family member 4): Cib4<em1Osb>/Cib4<em1Osb> PMID:32430498
- Ehd1: Ehd1<tm1.2Haba>/Ehd1<tm1.2Haba> PMID:20359371
- Sgms1: Sgms1<Gt(E201D11)Wrst>/Sgms1<Gt(E201D11)Wrst> PMID:27788151
- Akap9: Akap9<mei2-5>/Akap9<mei2-5> PMID:23608191; Akap9<mei2-5>/Akap9<repro12> PMID:23608191; Akap9<repro12>/Akap9<tm1b(KOMP)Wtsi> PMID:23608191
- Fshb: Fshb<tm1Zuk>/Fshb<tm1Zuk> PMID:11416011
- Slx4: Slx4<tm1a(EUCOMM)Wtsi>/Slx4<tm1a(EUCOMM)Wtsi> PMID:21240276
- Agpat1: Agpat1<tm1Garg>/Agpat1<tm1Garg> PMID:28973305
- Etv5: Etv5<tm1Kmm>/Etv5<tm1Kmm> PMID:16107850
- Ybx3: Ybx3<tm1Ley>/Ybx3<tm1Ley> PMID:16954378
- Hfm1: Hfm1<Gt(OST347241)Lex>/Hfm1<Gt(OST347241)Lex> PMID:23555294
- Lrrc46: Lrrc46<em1Cya>/Lrrc46<em1Cya> PMID:35955660
- Spef2 (sperm flagellar 2): Spef2<bgh>/Spef2<bgh> PMID:21715716
- Tsks: Tsks<em1Osb>/Tsks<em1Osb> PMID:36881620
- Kcnj6: Kcnj6<wv>/Kcnj6<wv> PMID:7760215; Kcnj6<wv>/Kcnj6<+> PMID:7760215
- Sgpl1: Sgpl1<Gt(ROSA)78Sor>/Sgpl1<Gt(ROSA)78Sor> PMID:19056881
- Mnd1: Mnd1<Gt(RRS590)Byg>/Mnd1<Gt(RRS590)Byg> PMID:24304900
- Vdr: Vdr<tm1Ska>/Vdr<tm1Ska> PMID:10746634
- Ggnbp2: Ggnbp2<tm1Bbs>/Ggnbp2<tm1Bbs> PMID:28592902
- Dmc1: Dmc1<tm1Jcs>/Dmc1<tm1Jcs> PMID:9660953; Dmc1<tm1Tkm>/Dmc1<tm1Tkm> PMID:9660954
- Ccdc38 (coiled-coil domain containing 38): Ccdc38<em1Cya>/Ccdc38<em1Cya> PMID:35587122
- Xpa: Xpa<tm1Tnka>/Xpa<tm1Tnka> PMID:18790090
- Adad2: Adad2<em1Osb>/Adad2<em1Osb> PMID:36698249; Adad2<em2Osb>/Adad2<em2Osb> PMID:36698249
- Sirt1: Sirt1<tm2.1Mcby>/Sirt1<tm2.1Mcby> PMID:22006156
- Gmcl1: Gmcl1<tm1Nkn>/Gmcl1<tm1Nkn> PMID:12556490; Gmcl1<Gt(OST6847)Lex>/Gmcl1<Gt(OST6847)Lex> PMID:12556490
- Inha: Inha<tm1Bay>/Inha<tm1Bay> PMID:1448148
- Rad51c: Rad51c<tm1Sks>/Rad51c<tm1.1Sks> PMID:17312021
- Syce1: Syce1<em1Rrca>/Syce1<em1Rrca> PMID:32402064
- Dcaf17: Dcaf17<tm1.1Assi>/Dcaf17<tm1.1Assi> PMID:29907856
- Limk2: Limk2<tm1.1Tnak>/Limk2<tm1.1Tnak> PMID:11784110
- repro30: repro30/repro30
- Elapor1: Elapor1<tm1Lex>/Elapor1<tm1Lex>
- Inpp5b: Inpp5b<tm1Nbm>/Inpp5b<tm1Nbm> PMID:11967219
- Nxph1: Nxph1<tm1Sud>/Nxph1<tm1Sud> PMID:9856994
- Ovol1: Ovol1<tm1Efu>/Ovol1<tm1Efu> PMID:9808631
- Tent5d: Tent5d<em1Adki>/Y PMID:38909026
- Dlec1: Dlec1<em1Yogo>/Dlec1<em1Yogo> PMID:33144677
- Cyp11a1: Cyp11a1<tm1Bcc>/Cyp11a1<tm1Bcc> PMID:12145347
- Zcwpw1: Zcwpw1<em1Kliu>/Zcwpw1<em1Kliu> PMID:31453335
- Cbx3: Cbx3<tm1Pbs>/Cbx3<tm1Pbs> PMID:20423503
- nad: nad/nad PMID:16542671
- Map2: Map2<repro4>/Map2<repro4> PMID:24501684
- Ptp4a2: Ptp4a2<Gt(AQ0673)Wtsi>/Ptp4a2<Gt(AQ0673)Wtsi> PMID:24371141
- mei7: mei7/mei7 PMID:12855593
- Lvs: Dms/Dms<+> PMID:11870080
- Ctsl: Ctsl<fs>/Ctsl<fs> PMID:12533435
- Fbxo38: Fbxo38<em1Crmk>/Fbxo38<em1Crmk> PMID:35769260
- Galntl5: Galntl5<tm1Nari>/Galntl5<+> PMID:24398516
- Ranbp1: Ranbp1<tm1Yyo>/Ranbp1<tm1Yyo> PMID:21310149
- Dnmt3l (DNA methyltransferase 3-like): Dnmt3l<tm1Bes>/Dnmt3l<tm1Bes> PMID:17875220
- Pum1: Pum1<tm1.2Hfl>/Pum1<tm1.2Hfl> PMID:22342750
- Spata16 (spermatogenesis associated 16): Spata16<em2Osb>/Spata16<em2Osb> PMID:29065458
- Sbf1: Sbf1<tm1Mlc>/Sbf1<tm1Mlc> PMID:11994405
- Egr4 (early growth response 4): Egr4<tm1Jmi>/Egr4<tm1Jmi> PMID:10529423
- Usp26: Usp26<tm1Smoc>/Y PMID:30561524
- Lrp8: Lrp8<tm1Her>/Lrp8<tm1Her> PMID:12695510
- Orai1: Orai1<Gt(XL922)Byg>/Orai1<Gt(XL922)Byg> PMID:26969191
- Phf13: Phf13<Gt(XB691)Byg>/Phf13<Gt(XB691)Byg> PMID:21852425
- Sohlh1: Sohlh1<tm1Rajk>/Sohlh1<tm1Rajk> PMID:16564520
- Snrpe: Snrpe<M1157Lja>/Snrpe<+> PMID:22258617
- Tssk3: Tssk3<em1Osb>/Tssk3<em1Osb> PMID:36306217
- Cdkn2d: Cdkn2d<tm1Maro>/Cdkn2d<tm1Maro> PMID:10594039; Cdkn2d<tm1Maro>/Cdkn2d<tm1Maro> PMID:11287627
- Golga3: Golga3<repro27>/Golga3<repro27> PMID:23495255
- Zfp541: Zfp541<em1Fcw>/Zfp541<em1Fcw> PMID:35341968
- Psma8: Psma8<em1Yuc>/Psma8<em1Yuc> PMID:31358751
- Hspa4: Hspa4<tm1Imad>/Hspa4<tm1Imad> PMID:21487003
- Insl6: Insl6<tm1Imad>/Insl6<tm1Imad> PMID:19520787
- Hsd17b4 (hydroxysteroid (17-beta) dehydrogenase 4): Hsd17b4<tm1Baes>/Hsd17b4<tm1Baes> PMID:16484321
- Pot1b: Pot1b<tm1.1Schg>/Pot1b<tm1.1Schg> PMID:18936156
- Wipf3: Wipf3<tm1Tta>/Wipf3<tm1Tta> PMID:17573773
- Kitl: Kitl<Sl-17H>/Kitl<Sl-17H> PMID:1383087
- Lhx3: Lhx3<tm1.1Sjr>/Lhx3<tm1.1Sjr> PMID:21149718
- Prss21: Prss21<tm1Anta>/Prss21<tm1Anta> PMID:19571264
- Spem1: Spem1<tm1Wyan>/Spem1<tm1Wyan> PMID:17426145
- Gopc: Gopc<tm1.1Tno>/Gopc<tm1.1Tno> PMID:12149515
- Dnah10: Dnah10<em1Yxc>/Dnah10<em1Yxc> PMID:34237282; Dnah10<em2Yxc>/Dnah10<em2Yxc> PMID:34237282
- Nhlh2: Nhlh2<tm1Irk>/Nhlh2<tm1Irk> PMID:9090387
- Rfx2: Rfx2<Gt(IST10638H11)Tigm>/Rfx2<Gt(IST10638H11)Tigm> PMID:26248850; Rfx2<tm1Hncs>/Rfx2<tm1Hncs> PMID:26853561
- Bscl2: Bscl2<tm1.2Gliu>/Bscl2<tm1.2Gliu> PMID:24778225
- Asb1: Asb1<tm1Wehi>/Asb1<tm1Wehi> PMID:11509662
- Rbp4: Rbp4<tm1.1Mma>/Rbp4<tm1.1Mma> PMID:16586441
- lsgd9a: lsgd9a/lsgd9a PMID:12855593
- Gatm: Gatm<tm1.1Isb>/Gatm<tm1.1Isb> PMID:23026748
- Spag16: Spag16<tm1Jfs>/Spag16<+> PMID:15328412; Spag16<tm2Jfs>/Spag16<+> PMID:16382026
- Epb41l2: Epb41l2<Gt(AL0682)Wtsi>/Epb41l2<Gt(AL0682)Wtsi> PMID:21482674
- repro13: repro13/repro13
- Katnal1: Katnal1<1H>/Katnal1<1H> PMID:22654668
- Hoxa: Hoxa<tm1.1Ssp>/Hoxa<tm1.1Ssp> PMID:23760953
- hubb: hubb/hubb PMID:4086788
- Fshr: Fshr<tm1Saco>/Fshr<tm1Saco> PMID:10775161
- Strbp: Strbp<Gt(pGT1.8geo)8Pgr>/Strbp<Gt(pGT1.8geo)8Pgr> PMID:11336498
- Alms1: Alms1<L2131X>/Alms1<L2131X> PMID:17206865
- Mir202: Mir202<em1Hncs>/Mir202<em1Hncs> PMID:35712867
- Tk1: Tk1<tm1Vnd>/Tk1<tm1Vnd> PMID:12559842
- Tnf: Tnf<tm1Gkl>/Tnf<tm1Gkl> PMID:18832037
- Rnf216: Rnf216<tm1b(EUCOMM)Wtsi>/Rnf216<tm1b(EUCOMM)Wtsi> PMID:30649198; Rnf216<em1Lijd>/Rnf216<em1Lijd> PMID:33724554
- Tas1r1: Tas1r1<tm1Uboe>/Tas1r1<tm1Uboe> PMID:22427794
- Siah1a: Siah1a<tm1Ddlb>/Siah1a<tm1Ddlb> PMID:11884614
- Tex11: Tex11<tm1.1Jpt>/Y PMID:18369460
- Rsph6a: Rsph6a<em1Osb>/Rsph6a<em1Osb> PMID:30185526
- Tex19.1: Tex19.1<tm1Hjc>/Tex19.1<tm1Hjc> PMID:18802469; Tex19.1<tm1.2Ics>/Tex19.1<tm1.2Ics> PMID:23674551
- Zglp1: Zglp1<tm1Eem>/Zglp1<tm1Eem> PMID:16982049
- Katnal2: Katnal2<m1Anu>/Katnal2<m1Anu> PMID:29136647; Katnal2<tm1a(EUCOMM)Wtsi>/Katnal2<tm1a(EUCOMM)Wtsi> PMID:29136647
- Fyn: Fyn<tm1Sor>/Fyn<tm1Sor> PMID:21918125
- Tsn: Tsn<Gt(OST63223)Lex>/Tsn<Gt(OST63223)Lex> PMID:12944470
- Dnah8: Dnah8<em1Osb>/Dnah8<em1Osb> PMID:32619401
- Far1: Far1<em1(IMPC)Wtsi>/Far1<em1(IMPC)Wtsi> PMID:37039784
- H3f4: H3f4<em1Osb>/H3f4<em1Osb> PMID:28099840; H3f4<em1Aha>/H3f4<em1Aha> PMID:39624989
- Knstrn: Knstrn<tm1d(KOMP)Wtsi>/Knstrn<tm1d(KOMP)Wtsi> PMID:26667018
- Zfp296: Zfp296<tm1Miya>/Zfp296<tm1Miya> PMID:28963472
- Tex14: Tex14<tm1Zuk>/Tex14<tm1Zuk> PMID:16549803
- Pdgfa: Pdgfa<tm1Cbet>/Pdgfa<tm1Cbet> PMID:14522834
- Cdk2 (cyclin dependent kinase 2): Cdk2<tm1Kald>/Cdk2<tm1Kald> PMID:14561402
- Ccdc159: Ccdc159<em1Yingz>/Ccdc159<em1Yingz> PMID:38236177
- Wdr48: Wdr48<Gt(CSD197)Byg>/Wdr48<+> PMID:24001775
- Kctd19 (potassium channel tetramerisation domain containing 19): Kctd19<em1Fcw>/Kctd19<em1Fcw> PMID:35341968
- Tgfb2: Tgfb2<tm1Doe>/Tgfb2<+> PMID:12220125
- Nphp1 (nephronophthisis 1 (juvenile) homolog (human)): Nphp1<em1Lisu>/Nphp1<em1Lisu> PMID:34415307
- Pafah1b2 (platelet-activating factor acetylhydrolase, isoform 1b, subunit 2): Pafah1b2<Gt(Betageo)1Cla>/Pafah1b2<Gt(Betageo)1Cla> PMID:12775763
- Hip1: Hip1<tm1Tsr>/Hip1<tm1Tsr> PMID:11604514
- Ctcfl: Ctcfl<tm1Vloc>/Ctcfl<tm1Vloc> PMID:20231363; Ctcfl<tm1.1Vloc>/Ctcfl<tm1.1Vloc> PMID:20231363
- Sox8: Sox8<tm1Mkob>/Sox8<tm1Mkob> PMID:18342849
- Utp14b: Utp14b<jsd>/Utp14b<jsd> PMID:1346141
- Csnk2a2: Csnk2a2<tm1Dcs>/Csnk2a2<tm1Dcs> PMID:12950107
- Adamts2: Adamts2<tm1Prc>/Adamts2<tm1Prc> PMID:11284712
- Lrguk: Lrguk<Kaos>/Lrguk<Kaos> PMID:25781171
- Nf1: Nf1<Mhdadsk9>/Nf1<+> PMID:30571760
- Tent5c (terminal nucleotidyltransferase 5C): Tent5c<em1Adki>/Tent5c<em1Adki> PMID:38909026
- Iqcg: Iqcg<esgd12d>/Iqcg<esgd12d> PMID:12855593
- Ube2b: Ube2b<tm1Jhjh>/Ube2b<tm1Jhjh> PMID:12556476; Ube2b<tm1Jhjh>/Ube2b<tm1Jhjh> PMID:8797826
- Slc14a1: Slc14a1<tm1Ask>/Slc14a1<tm1Ask> PMID:17475664
- Mast4: Mast4<em1Sjkm>/Mast4<em1Sjkm> PMID:33219327
- Pdcl2: Pdcl2<em1Ncvc>/Pdcl2<em1Ncvc> PMID:36278277
- Sox3: Sox3<tm1.1Lja>/Y PMID:14585968
- Arhgdib: Arhgdib<tm1Miyo>/Arhgdib<tm1Miyo> PMID:17142749
- Drc7: Drc7<tm1.1Osb>/Drc7<tm1.1Osb> PMID:31961863
- Qki: Qki<qk-v>/Qki<qk-v> PMID:14757819
- swm6: swm6/swm6 PMID:12855593
- Nanos2: Nanos2<tm3Ysa>/Nanos2<tm3Ysa> PMID:16806845; Nanos2<tm1Ysa>/Nanos2<tm3Ysa> PMID:16806845
- Rxfp1: Rxfp1<tm1Jgo>/Rxfp1<tm1Jgo> PMID:14701741
- Fos (Fos proto-oncogene, AP-1 transcription factor subunit): Fos<tm1Pa>/Fos<tm1Pa> PMID:1423615
- Nek1: Nek1<kat-2J>/Nek1<kat-2J> PMID:10589692
- Zbtb16: Zbtb16<tm1Ppp>/Zbtb16<tm1Ppp> PMID:15156143
- Tmprss12 (transmembrane (C-terminal) protease, serine 12): Tmprss12<em1Huizh>/Tmprss12<em1Huizh> PMID:35547804
- Psme4: Psme4<tm1Slek>/Psme4<tm1Slek> PMID:16581775
- Rec114: Rec114<tm1(KOMP)Wtsi>/Rec114<tm1(KOMP)Wtsi> PMID:30569039; Rec114<tm1.2(KOMP)Wtsi>/Rec114<tm1.2(KOMP)Wtsi> PMID:30569039
- Slc12a2: Slc12a2<tm1Bhk>/Slc12a2<tm1Bhk> PMID:10683373; Slc12a2<tm2Bhk>/Slc12a2<tm2Bhk> PMID:10683373
- Rapgef6: Rapgef6<tm1.1Tkat>/Rapgef6<tm1.1Tkat> PMID:24491570
- bpck: bpck/bpck PMID:19211713
- Pgm3: Pgm3<mld1>/Pgm3<mld1> PMID:17548465; Pgm3<Gt(W037B08)Wrst>/Pgm3<mld1> PMID:17548465
- Cst8: Cst8<tm1Itl>/Cst8<tm1Itl> PMID:20811015
- Plekha1: Plekha1<Gt(ROSA)82Sor>/Plekha1<Gt(ROSA)82Sor> PMID:19056881
- Kmt2e: Kmt2e<tm1Apa>/Kmt2e<tm1Apa> PMID:22069496
- Clcn2: Clcn2<nmf240>/Clcn2<nmf240> PMID:20071672
- Hmga1: Hmga1<tm1Cha>/Hmga1<+> PMID:12874803
- Kiss1: Kiss1<tm1Coll>/Kiss1<tm1Coll> PMID:17563351
- Fndc3a: Fndc3a<sys>/Fndc3a<sys> PMID:16904100; Fndc3a<Gt(RRP208)Byg>/Fndc3a<sys> PMID:16904100
- Slc19a2: Slc19a2<tm1Gelb>/Slc19a2<tm1Gelb> PMID:14738878
- Boll: Boll<tm1Eyx>/Boll<tm1Eyx> PMID:20335278
- Bsg: Bsg<tm1Tmu>/Bsg<tm1Tmu> PMID:9501026
- Pramel1: Pramel1<em1Liuw>/Pramel1<em1Liuw> PMID:37781892
- Acox1: Acox1<tm1Jkr>/Acox1<tm1Jkr> PMID:8798738
- Mrnip: Mrnip<em1Nju>/Mrnip<em1Nju> PMID:33689881
- Tsga8: Tsga8<em1Ohbo>/Y PMID:33766931; Tsga8<em2Ohbo>/Tsga8<em2Ohbo> PMID:33766931
- Rnf8: Rnf8<Gt(RRR260)Byg>/Rnf8<Gt(RRR260)Byg> PMID:20385750; Rnf8<Gt(AS0574)Wtsi>/Rnf8<Gt(AS0574)Wtsi> PMID:20385750
- Hnf1a: Hnf1a<tm1.1Ylee>/Hnf1a<tm1.1Ylee> PMID:9566924
- Nfe2l2: Nfe2l2<tm1Ywk>/Nfe2l2<tm1Ywk> PMID:20692336
- Tsc22d3: Tsc22d3<tm1.1Ric>/Y PMID:22110132; Tsc22d3<tm1.2Hum>/Y PMID:22571926
- Bax: Bax<tm1Sjk>/Bax<tm1Sjk> PMID:16270031
- Rxfp2: Rxfp2<m1Lja>/Rxfp2<m1Lja> PMID:20963592
- Fads2: Fads2<tm1Mtna>/Fads2<tm1Mtna> PMID:19351970
- Scmh1: Scmh1<tm1Hko>/Scmh1<tm1Hko> PMID:17215307
- Syce3: Syce3<tm1Rben>/Syce3<tm1Rben> PMID:21637789
- Pik3cb: Pik3cb<tm1.1Ehi>/Pik3cb<tm1.1Ehi> PMID:20053680
- Dazap1: Dazap1<tm1Pyen>/Dazap1<tm1Pyen> PMID:18669443; Dazap1<tm1.2Pyen>/Dazap1<tm1.2Pyen> PMID:18669443
- Dhh: Dhh<tm1Amc>/Dhh<tm1Amc> PMID:8805249; Dhh<tm1Amc>/Dhh<tm1Amc> PMID:11090455
- Tex15: Tex15<tm1Jw>/Tex15<tm1Jw> PMID:18283110
- Rara: Rara<tm1Ipc>/Rara<tm1Ipc> PMID:8394014
- Arsa: Arsa<tm1Gie>/Arsa<tm1Gie> PMID:21965315
- swm2: swm2/swm2 PMID:12855593
- Hspa4l: Hspa4l<tm1Imad>/Hspa4l<tm1Imad> PMID:16923965
- repro49: repro49/repro49
- Tdrd1: Tdrd1<tm1Chum>/Tdrd1<tm1Chum> PMID:17038506
- Chtf18 (CTF18, chromosome transmission fidelity factor 18): Chtf18<tm1.1KhK>/Chtf18<tm1.1KhK> PMID:23133398
- Lancl1: Lancl1<tm1.1Pfw>/Lancl1<tm1.1Pfw> PMID:35469022
- Cldn11: Cldn11<tm1Ral>/Cldn11<tm1Ral> PMID:10612400
- Nxf2: Nxf2<tm1.2Jw>/Y PMID:19345203
- Hsf1: Hsf1<tm1Anak>/Hsf1<tm1Anak> PMID:12954729
- Arl4a: Arl4a<tm1Asch>/Arl4a<tm1Asch> PMID:11909968
- Ehd4: Ehd4<tm1.1Haba>/Ehd4<tm1.1Haba> PMID:20213691
- Rnf138: Rnf138<tm1.1Lwan>/Rnf138<tm1.1Lwan> PMID:28518149
- Fbxo47: Fbxo47<em1Keish>/Fbxo47<em1Keish> PMID:35310947
- Fbxo7 (F-box protein 7): Fbxo7<tm1a(EUCOMM)Wtsi>/Fbxo7<tm1a(EUCOMM)Wtsi> PMID:30840666
- Ttll1: Ttll1<Gt(OST372941)Lex>/Ttll1<Gt(OST372941)Lex> PMID:20442420
- Akt1: Akt1<tm1Nhy>/Akt1<tm1Nhy> PMID:11544177
- Ptch1: Ptch1<mes>/Ptch1<mes> PMID:8830098
- Atm: Atm<tm1Mfl>/Atm<tm1Mfl> PMID:11389091
- Ret: Ret<tm3.1(RET)Jmi>/Ret<+> PMID:15469971
- Rpl39l: Rpl39l<em1Hqi>/Rpl39l<em1Hqi> PMID:34825148
- Bcorl1: Bcorl1<em1Nju>/Y PMID:32376790
- Ct55: Ct55<em2Xdzg>/Y PMID:36481789
- Kit: Kit<Mhdasow3>/Kit<Mhdasow3> PMID:17612398; Kit<tm1Alf>/Kit<Mhdasow3> PMID:17612398; Kit<W-39J>/Kit<W-40J> PMID:7274658; 7 more
- Hoxa10: Hoxa10<tm1Rilm>/Hoxa10<tm1Rilm> PMID:7700356; Hoxa10<tm1Ipc>/Hoxa10<tm1Ipc> PMID:7667266
- Bmp8b (bone morphogenetic protein 8b): Bmp8b<tm1Blh>/Bmp8b<tm1Blh> PMID:8682296
- repro47: repro47/repro47
- Man2a2: Man2a2<tm1Mfu>/Man2a2<tm1Mfu> PMID:11778047
- Kif18a: Kif18a<gcd2>/Kif18a<gcd2> PMID:12855593
- Mtmr14: Mtmr14<tm1Ckq>/Mtmr14<tm1Ckq> PMID:30412589
- Adipor2: Adipor2<tm1Dgen>/Adipor2<tm1Dgen>
- Mad2l2: Mad2l2<tm1Ymu>/Mad2l2<tm1Ymu> PMID:23463509
